# PMC11495544-JPN-240026-at-2.pdf-122-ARNT2_1_ARNT2

Organism: Homo sapiens
Source: Harmonizome dataset Rummagene Transcription Factor Associations 2026
Set type: transcription factor
Association: gene-transcription factor associations from automated text-mining of biomedical literature
Measurement: association by text-mining

Genes (19):
ADD1, ATRNL1, CAMK2A, DLG3, EVL, EWSR1, FAIM2, FBXW11, MAGEE1, MAP6, NUDC, PJA1, RBFOX2, RNF7, SREBF2, UBE2K, ZFR, ZFTRAF1, ZSCAN18

Study: PMC11495544
